Organism: Xenopus tropicalis
Source: Gene Ontology annotations
Aspect: molecular function
Evidence codes: IBA biological aspect of ancestor

Genes annotated directly (1):
- sort1 (sortilin 1): enables, IBA

GO term: neurotensin receptor activity, non-G protein-coupled
Combining with neurotensin, a neuropeptide active in the central and peripheral nervous system in mammals, and transmitting the signal from one side of the membrane to the other by a mechanism independent of coupling to G proteins.
Identifier: GO:0030379
Synonyms: neurotensin receptor activity, non G protein coupled; neurotensin receptor activity, non-G-protein coupled; non G protein coupled neurotensin receptor activity; non-G-protein coupled neurotensin receptor activity; non-G-protein-coupled neurotensin receptor activity
Parent terms: is a transmembrane signaling receptor activity
